Organism: Mus musculus
Source: Gene Ontology annotations
Aspect: biological process
Evidence codes: IBA biological aspect of ancestor; IDA direct assay; IEA electronic annotation; IGI genetic interaction; IMP mutant phenotype; ISO sequence orthology; ISS sequence or structural similarity

Genes annotated directly (16):
- Afdn (afadin, adherens junction formation factor): involved in, IMP PMID:23990464; IBA
- Bhlha15 (basic helix-loop-helix family, member a15): acts upstream of or within, IGI with Bhlha15 PMID:19013146
- Cd2ap (CD2-associated protein): acts upstream of or within, IGI with Cd2ap PMID:19013146
- Cdh1 (cadherin 1): acts upstream of or within, IMP (occurs in epiblast cell) PMID:17507657 | involved in, IBA; ISO
- Cdh2 (cadherin 2): involved in, IDA PMID:24952463; IBA
- Cdh5 (cadherin 5): involved in, IBA; IEA; ISO
- Cdhr2 (cadherin-related family member 2): involved in, ISS; IEA; ISO
- Ctnnb1 (catenin beta 1): involved in, IEA; ISO
- Ctnnd1 (catenin delta 1): involved in, ISO
- Fer (FER tyrosine kinase): involved in, IMP PMID:16176974
- Flot1 (flotillin 1): involved in, IMP PMID:24046456
- Golga1 (golgin A1): acts upstream of or within, ISO
- Mmp24 (matrix metallopeptidase 24): involved in, IDA PMID:24952463
- Parp12 (poly (ADP-ribose) polymerase family, member 12): acts upstream of or within, ISO
- Plekha7 (pleckstrin homology domain containing A7): involved in, IMP PMID:23990464; IBA
- Prkd1 (protein kinase D1): acts upstream of or within, ISO

Genes annotated directly: involved in, IBA (26):
Celsr1, Cdh4, Cdh8, Cdh19, Cdh15, Cdh12, Cdh18, Cdh7, Cdh26, Cdh13, Cdh9, Cdh17, Cdh10, Celsr3, Cdh6, Cdh20, Fat4, Cdh3, Cdh22, Cdh24, Cdhr18, Fat3, Cdh11, Celsr2, Fat1,
Fat2

GO term: cell-cell adhesion mediated by cadherin
The attachment of one cell to another cell via a cadherin, transmembrane proteins having repeating extracellular calcium ion binding domains.
Identifier: GO:0044331
Parent terms: is a cell-cell adhesion
